Organism: Homo sapiens
Source: GenCC gene-disease validity submissions

Genes (1):
- TUBGCP4 (tubulin gamma complex component 4): strong (autosomal recessive, Labcorp Genetics (formerly Invitae)) PMID:25817018; strong (autosomal recessive, G2P) PMID:25817018; strong (autosomal recessive, PanelApp Australia) PMID:25817018 PMID:32270730

Disease: microcephaly and chorioretinopathy 3
Identifier: MONDO:0014592
